Set: DG(22:2(13Z,16Z)/22:5(4Z,7Z,10Z,13Z,16Z)/0:0)
Species: Homo sapiens
Database: Harmonizome dataset HMDB Metabolites of Enzymes
Link: http://www.hmdb.ca/metabolites/HMDB07670
Set type: metabolite
Association: protein-metabolite associations by manual literature curation
Measurement: association by literature curation

Genes (120):
RAF1, PLEKHM1P1, ROCK1, PRKCQ, DEF8, DGKZ, PLCD4, PLCD3, RASSF1, DGAT2, PRKCD, DGAT1, PLCD1, PLCB2, STAC, BRAF, LIPC, DGKE, TRPC6, PNLIP, UNC13B, STAC2, TRPC7, VAV1, PLCB4,
GAL3ST1, RASGRP1, RACGAP1, CHN2, DGKG, VAV3, MOGAT3, PNLIPRP3, PRKCA, PRKD2, PLCH1, DGKB, DGKQ, PRKD3, PLEKHM1, AWAT1, PRKCG, CDIPT, ARHGAP45, PLCE1, PNPLA2, PRKCZ, KSR1, RASGRP2, PCYT1A,
ARHGEF2, PLPP1, ARHGEF28, LIPF, MOGAT2, CEL, SGMS1, LPL, PNLIPRP1, PLPP3, ROCK2, CDS1, PRKCB, CIT, CDS2, GMIP, AWAT2, PLCB3, PLCZ1, PDZD8, PLCH2, LIPE, PLEKHM3, UNC13C, PITPNM1,
KSR2, ARAF, TRPC3, LIPG, MYO9B, DGKA, RASGRP4, TNS2, DGAT2L6, VAV2, CDC42BPB, PRKCI, DGKK, CHPT1, CHN1, RASGRP3, STAC3, ARHGAP29, SNTG1, PLCB1, SGMS2, CDC42BPA, MYO9A, PRKCH, PRKD1,
DGKI, PLCG2, AGK, PNPLA4, RASSF5, PLPP2, DAGLA, PGS1, PNLIPRP2, RAPGEF2, DAGLB, MOGAT1, DGKH, PLCG1, PNPLA3, CDC42BPG, PRKCE, UNC13A, DGKD, AKAP13
